# increased centromeric outer repeat transcript level

Organism: Schizosaccharomyces pombe
Source: PomBase single-locus phenotype annotations

A cell phenotype observed in the vegetative growth phase of the life cycle in which RNAs transcribed from the centromere outer repeat region are present at greater levels than normal.

Genes whose perturbation gives this phenotype (46):
- prp10 (U2 snRNP-associated protein SF3B1): prp10-1 (amino_acid_mutation, Not assayed or wild type, transcript expression level) PMID:20018856; prp10-1 (amino_acid_mutation, Not assayed or wild type, reporter gene assay) PMID:18948543
- slm9 (histone H3.3-H4 chaperone, HIR complex WD repeat subunit Hip2): slm9delta (deletion, quantitative PCR) PMID:20976105; slm9delta (deletion, transcript expression level) PMID:33511417
- cwf2 (active spliceosome conformation promoter Cwf2): prp3-3 (unknown, Not assayed or wild type, transcript expression level) PMID:20018856
- prp4 (serine/threonine protein kinase Prp4): prp4-2 (unknown, Not assayed or wild type, transcript expression level) PMID:20018856
- las1 (rixosome complex/ Las1 complex endonuclease Las1): las1-1 (unknown, Not assayed or wild type, cell growth assay) PMID:21385875
- cdc28 (ATP-dependent RNA helicase Cdc28): prp8-1 (unknown, Not assayed or wild type, transcript expression level) PMID:20018856; prp8-1 (unknown, Not assayed or wild type, reporter gene assay) PMID:18948543
- pir2 (C2H2-type zinc finger domain-containing protein): pir2+ (wild_type, Knockdown, transcript expression level) PMID:24713849
- cwf10 (GTPase Cwf10): cwf10-1 (amino_acid_mutation, Not assayed or wild type, reporter gene assay) PMID:18948543
- lsd1 (histone demethylase SWIRM1): lsd1delta (deletion, transcript expression level) PMID:17434129
- mit1 (SHREC complex ATP-dependent chromatin remodeller Mit1): mit1delta (deletion, transcript expression level) PMID:24662054
- sal3 (karyopherin/importin beta family nuclear import signal receptor Sal3): sal3delta (deletion, transcript expression level) PMID:22268381
- lid2 (Lid2 complex histone demethylase subunit Lid2): lid2-j (unknown, Not assayed or wild type, cell growth assay) PMID:18957202
- abo1 (ATPase histone chaperone Abo1): abo1delta (deletion, transcript expression level) PMID:32269268; abo1delta (deletion, quantitative PCR) PMID:32269268; abo1delta (deletion, transcript expression level) PMID:26582768
- snu4 (ncRNA): prp13-1 (nucleotide_mutation, Not assayed or wild type, transcript expression level) PMID:20018856
- hht3 (histone H3 h3.3): hht3-K9M (amino_acid_mutation, Not assayed or wild type, transcript expression level) PMID:34010645; hht3-K9M (amino_acid_mutation, Not assayed or wild type, quantitative PCR) PMID:27648579
- dri1 (RNA-binding protein involved in heterochromatin assembly Dri1): dri1delta (deletion, quantitative PCR) PMID:33693625
- cid14 (TRAMP complex poly(A) polymerase subunit Cid14): cid14delta (deletion, transcript expression level) PMID:28541282
- rrp1 (ATP-dependent DNA helicase): rrp1delta (deletion, transcript expression level) PMID:16931764
- ers1 (RNA-silencing factor Ers1): ers1-C62 (amino_acid_mutation, Not assayed or wild type, transcript expression level) PMID:22474355
- iws1 (transcription elongation factor complex subunit Iws1): iws1delta (deletion, transcript expression level) PMID:21844224
- prp39 (U1 snRNP-associated protein Prp39): prp39-1 (unknown, Not assayed or wild type, reporter gene assay) PMID:18948543
- rpb1 (DNA-directed RNA polymerase II subunit Rpb1): rpb1-CTD-S7A(r5-r29) (amino_acid_mutation, Not assayed or wild type, transcript expression level) PMID:30652128
- rdp1 (RNA-directed RNA polymerase (RDRC) Rdp1): rdp1delta (deletion, transcript expression level) PMID:12193640; rdp1delta (deletion, transcript expression level) PMID:16797182
- nht1 (Ino80 complex HMG box subunit Nht1): nht1delta (deletion, transcript expression level) PMID:33378674
- clr3 (class 2 histone deacetylase Clr3): clr3delta (deletion, quantitative PCR) PMID:16762840
- hip4 (histone H3.3-H4 chaperone, HIR complex subunit Hip4): hip4delta (deletion, quantitative PCR) PMID:20976105
- hip1 (histone chaperone Hip1): hip1delta (deletion, quantitative PCR) PMID:20976105; hip1delta (deletion, transcript expression level) PMID:33511417
- sir2 (histone deacetylase, Sirtuin family, NAD-dependent Sir2): sir2delta (deletion, Chromatin immunoprecipitation experiment) PMID:23771057
- cid16 (poly(A) polymerase Cid16): cid16delta (deletion, transcript expression level) PMID:28541282
- dcr1 (dicer): dcr1delta (deletion, transcript expression level) PMID:28541282; dcr1delta (deletion, transcript expression level) PMID:25543137; dcr1delta (deletion, cell growth assay) PMID:12482946; 4 more
- epe1 (Jmjc domain-containing protein Epe1): epe1-H297A (amino_acid_mutation, Overexpression, quantitative PCR) PMID:30573453; epe1+ (wild_type, Overexpression, quantitative PCR) PMID:30573453; epe1delta (deletion, quantitative PCR) PMID:27648579
- prp12 (U2 snRNP-associated protein): prp12-1 (nucleotide_mutation, Not assayed or wild type, transcript expression level) PMID:20018856; prp12-1 (nucleotide_mutation, Not assayed or wild type, reporter gene assay) PMID:18948543
- prp16 (ATP-dependent RNA helicase Prp16): prp16-2 (partial_amino_acid_deletion, Not assayed or wild type, transcript expression level) PMID:20018856; prp16-F528S (amino_acid_mutation, Not assayed or wild type, transcript expression level) PMID:30810475
- cid12 (poly(A) polymerase Cid12): cid12delta (deletion, transcript expression level) PMID:16738311; cid12-DADA (amino_acid_mutation, Not assayed or wild type, transcript expression level) PMID:16738311
- prp5 (Prp19 complex WD repeat protein Prp5): prp5-1 (unknown, Not assayed or wild type, reporter gene assay) PMID:18948543
- rix1 (ribosome biogenesis protein Rix1): rix1-2 (unknown, Not assayed or wild type, cell growth assay) PMID:21385875
- grc3 (polynucleotide kinase Grc3): grc3-3 (unknown, Not assayed or wild type, quantitative PCR) PMID:21385875; grc3-7 (unknown, Not assayed or wild type, quantitative PCR) PMID:21385875; grc3-8 (unknown, Not assayed or wild type, quantitative PCR) PMID:21385875
- clr4 (histone lysine H3-K9 methyltransferase (Suv39) Clr4): clr4delta (deletion, microscopy) PMID:40063661; clr4delta (deletion, quantitative PCR) PMID:40063661; clr4delta (deletion, transcript expression level) PMID:24662054; 4 more
- ago1 (argonaute): ago1-D580A (amino_acid_mutation, Not assayed or wild type, transcript expression level) PMID:16931764; ago1delta (deletion, quantitative PCR) PMID:40063661; ago1delta (deletion, transcript expression level) PMID:27183912; 4 more
- set2 (histone lysine H3-K36 methyltransferase Set2): set2delta (deletion, transcript expression level) PMID:24662054
- hip3 (histone chaperone Hip3): hip3delta (deletion, quantitative PCR) PMID:20976105; hip3delta (deletion, transcript expression level) PMID:33511417
- spt6 (transcription elongation factor Spt6): spt6-1 (partial_amino_acid_deletion, Not assayed or wild type, transcript expression level) PMID:21844224
- crb3 (rixosome complex WD repeat subunit Crb3): crb3-3 (unknown, Not assayed or wild type, cell growth assay) PMID:21385875
- sgf73 (SAGA complex deubiquitinating submodule subunit Sgf73): sgf73delta (deletion, reporter gene assay) PMID:26443059
- dis3 (3'-5' exoribonuclease subunit Dis3): dis3-54 (amino_acid_mutation, Not assayed or wild type, transcript expression level) PMID:17380189
- swi6 (heterochromatin (HP1) family chromodomain protein Swi6): swi6delta (deletion, transcript expression level) PMID:12193640; swi6delta (deletion, transcript expression level) PMID:26438724

Further genes annotated to more specific terms (22):
lsd2 raf1 mlo3 ddb1 tas3 swd22 cul4 stc1 clr2 eri1 asf1 raf2 clr1 ssu72 csn2 alp13 pst1 csn1 rad51 rrp6 clr6 rik1

Identifier: FYPO:0000220
Synonyms: increased accumulation of non-coding outer repeat transcripts; increased centromere outer repeat transcript level; increased centromeric outer repeat transcript level during vegetative growth; increased centromeric outer repeat-derived transcript level; increased level of centromeric outer repeat transcripts
Parent terms: is a increased centromeric transcript level
Child terms with annotated genes: increased centromeric outer repeat transcript-derived siRNA level (15); increased forward centromeric outer repeat transcript level (5); increased reverse centromeric outer repeat transcript level (6); increased cen-dg RNA level (14)
